GOBP_REGULATION_OF_SYNAPTIC_VESICLE_CLUSTERING
Homo sapiens, MSigDB 2026.2.Hs, GO biological process

regulation of synaptic vesicle clustering

Exact source: GO:2000807

Members (5):
BRSK1, NLGN2, CDH2, BRSK2, PTEN
